Organism: Homo sapiens
Source: Gene Ontology annotations
Aspect: biological process
Evidence codes: IBA biological aspect of ancestor; IDA direct assay; IEA electronic annotation; IMP mutant phenotype; ISS sequence or structural similarity; NAS non-traceable author statement

Genes annotated directly (7):
- BAG4 (BAG cochaperone 4): involved in, IEA
- ARF6 (ARF GTPase 6): involved in, IDA PMID:10036235
- INPP5K (inositol polyphosphate-5-phosphatase K): involved in, IDA PMID:12556481
- AIF1 (allograft inflammatory factor 1): involved in, NAS PMID:17011575; ISS; IBA; IEA
- PIP5K1A (phosphatidylinositol-4-phosphate 5-kinase type 1 alpha): involved in, IMP PMID:20660631
- AIF1L (allograft inflammatory factor 1 like): involved in, IBA
- RAC1 (Rac family small GTPase 1): involved in, IMP PMID:10036235; IEA

GO term: ruffle assembly
The aggregation, arrangement and bonding together of a set of components to form a ruffle, a projection at the leading edge of a crawling cell; the protrusions are supported by a microfilament meshwork. The formation of ruffles (also called membrane ruffling) is thought to be controlled by a group of enzymes known as Rho GTPases, specifically RhoA, Rac1 and cdc42.
Identifier: GO:0097178
Synonyms: membrane ruffle formation; membrane ruffling
Parent terms: is a ruffle organization; is a plasma membrane bounded cell projection assembly
